Organism: Homo sapiens
Source: miEAA, GO Annotations indirect mature

microRNAs (159):
hsa-let-7a-5p hsa-let-7b-5p hsa-let-7i-5p hsa-miR-1-3p hsa-miR-101-3p hsa-miR-10a-5p hsa-miR-10b-5p hsa-miR-1207-5p hsa-miR-1228-3p hsa-miR-124-3p hsa-miR-1249-5p hsa-miR-1250-3p hsa-miR-125a-5p hsa-miR-125b-5p hsa-miR-1273h-5p hsa-miR-1288-5p hsa-miR-135a-5p hsa-miR-1468-3p hsa-miR-146a-5p hsa-miR-146b-5p hsa-miR-149-3p hsa-miR-149-5p hsa-miR-153-5p hsa-miR-155-5p hsa-miR-16-5p
hsa-miR-181b-2-3p hsa-miR-1827 hsa-miR-183-3p hsa-miR-1909-3p hsa-miR-193b-3p hsa-miR-195-5p hsa-miR-196a-5p hsa-miR-200c-3p hsa-miR-204-5p hsa-miR-20a-5p hsa-miR-21-5p hsa-miR-2114-5p hsa-miR-2115-3p hsa-miR-216a-5p hsa-miR-218-5p hsa-miR-221-3p hsa-miR-222-3p hsa-miR-23a-3p hsa-miR-23b-3p hsa-miR-24-3p hsa-miR-26b-5p hsa-miR-30a-5p hsa-miR-30b-3p hsa-miR-30c-1-3p hsa-miR-30c-2-3p
hsa-miR-31-5p hsa-miR-3122 hsa-miR-3153 hsa-miR-3157-5p hsa-miR-3180-5p hsa-miR-324-5p hsa-miR-331-3p hsa-miR-335-5p hsa-miR-342-3p hsa-miR-3614-5p hsa-miR-3658 hsa-miR-3689a-3p hsa-miR-3689b-3p hsa-miR-3689c hsa-miR-375-3p hsa-miR-378a-3p hsa-miR-382-3p hsa-miR-383-3p hsa-miR-3913-5p hsa-miR-3923 hsa-miR-3929 hsa-miR-4279 hsa-miR-4284 hsa-miR-4310 hsa-miR-4452
hsa-miR-4474-3p hsa-miR-4478 hsa-miR-449c-5p hsa-miR-450a-1-3p hsa-miR-4528 hsa-miR-4539 hsa-miR-4649-3p hsa-miR-4659a-3p hsa-miR-4659b-3p hsa-miR-4691-3p hsa-miR-4694-3p hsa-miR-4698 hsa-miR-4711-5p hsa-miR-4716-3p hsa-miR-4723-5p hsa-miR-4728-5p hsa-miR-4738-3p hsa-miR-4742-3p hsa-miR-4755-3p hsa-miR-4763-3p hsa-miR-4779 hsa-miR-484 hsa-miR-485-5p hsa-miR-520a-5p hsa-miR-525-5p
hsa-miR-526b-5p hsa-miR-548as-3p hsa-miR-548av-3p hsa-miR-548g-3p hsa-miR-5584-5p hsa-miR-5588-3p hsa-miR-568 hsa-miR-5690 hsa-miR-5692a hsa-miR-5696 hsa-miR-5698 hsa-miR-5739 hsa-miR-579-3p hsa-miR-590-5p hsa-miR-6077 hsa-miR-615-3p hsa-miR-630 hsa-miR-6500-3p hsa-miR-6513-5p hsa-miR-664b-3p hsa-miR-665 hsa-miR-6722-3p hsa-miR-6733-5p hsa-miR-6739-5p hsa-miR-6746-5p
hsa-miR-6771-5p hsa-miR-6779-5p hsa-miR-6780a-5p hsa-miR-6783-5p hsa-miR-6785-5p hsa-miR-6788-5p hsa-miR-6794-5p hsa-miR-6797-5p hsa-miR-6799-5p hsa-miR-6808-5p hsa-miR-6825-5p hsa-miR-6870-5p hsa-miR-6875-3p hsa-miR-6883-5p hsa-miR-6884-5p hsa-miR-6893-5p hsa-miR-7-5p hsa-miR-708-3p hsa-miR-7106-5p hsa-miR-7108-5p hsa-miR-7111-5p hsa-miR-7112-5p hsa-miR-7157-5p hsa-miR-7158-3p hsa-miR-7160-5p
hsa-miR-765 hsa-miR-7846-3p hsa-miR-7977 hsa-miR-8485 hsa-miR-887-5p hsa-miR-92a-3p hsa-miR-92b-3p hsa-miR-940 hsa-miR-942-5p

microRNA set: positive regulation of platelet activation (GO:0010572)
